CG4424 (uncharacterized protein)
Drosophila melanogaster, GTRD 18.06

Method: at least one ChIP-seq meta-cluster of the factor in the promoter, -1000 to +100 bp from the transcription start site

Bound genes (394):
asRNA:CR44866, Ten-a, dve, Aptx, CG43736, eIF4A, Herp, CG18622, CG17075, Brf, Cyt-c1L, tna, CG4338, sp3, IleRS, gw, amon, Elp5, lace, CAH3, Reph, Mob2, Rsbp15, Svil, GILT2,
Ac13E, SLC5A11, ASPP, CG9004, Trmt6, CG15390, CG7632, loj, snoRNA:Or-aca5, CG4297, CycE, Ldh, CG5910, CG44838, snoRNA:Or-CD11c, par-6, CG14965, CG42671, CG32022, snoRNA:Or-CD11b, FBgn0036999, Tcs5, CG7183, FBgn0259700, CG14968,
CG32982, CG1635, lncRNA:flam, mRpL23, ph-d, Fbxl4, CG1602, spri, Obp99b, cpo, FBgn0028336, C1GalTA, RpL34a, r2d2, tRNA:His-GTG-1-2, CG13339, Phyhd1, CG33144, Ptp36E, ND-ASHI, Ugalt, CG34126, CG32196, CG12402, lncRNA:CR44619,
CG1607, FucTB, Rnp4F, papi, snoRNA:Psi28S-2949, RpS15Aa, Tina-1, FBgn0086080, Pih1D1, HPS1, asRNA:CR44512, CG15747, CR15345, RapGAP1, CG18428, eIF1, CG8132, Acsf2, htk, sea, ben, CG4860, gb, lncRNA:CR32660, sls,
Nepl20, Cnx99A, chif, CG5098, lncRNA:CR45668, Wnt6, scat, CG1275, CG18128, CG8892, l(1)G0320, scaRNA:MeU5-C46, RpL31, Ank2, CG11151, lncRNA:CR43626, vri, Moe, eEF1alpha1, Chro, Cp190, mts, RpS28b, RluA-1, CG9498,
SA1, lncRNA:CR42794, alphaCOP, CG1142, CenG1A, CG45064, E(z), pigs, Alg3, CHMP2B, RpL28, Src64B, Msp300, Hexo2, Rdh1, Setd3, CG8188, Cds, Act5C, bcd, CG15237, CG5611, CG12643, bbx, Ciao1,
Irbp18, Rme-8, CG17896, gammaSnap1, FBgn0265180, CG8306, MED15, CG2930, ND-24, CG11964, CG32243, Vha100-2, eIF2Bbeta, lncRNA:CR31840, CG13919, CG9399, mir-2283, mlt, l(3)72Dn, Pdrg1, Mad, Mtl, wrd, CG8531, CG7639,
Hrd3, CG7849, PIG-G, Fkbp14, CG11309, CG12929, dco, Or88a, Dys, hid, msi, CG10555, Unr, tRNA:His-GTG-1-3, snoRNA:Me28S-A982a, Drat, CG14100, MRP, CG10602, l(2)k09848, Hem, IntS6, IFT46, lin-52, Mcad,
lncRNA:CR44723, Gapdh2, Dh31-R, SsRbeta, gce, RasGAP1, lncRNA:CR45277, eIF4EHP, E23, TRAM, RpL24, mRpL47, CG1785, CG7988, Gas41, mRpS23, sky, CG8490, lncRNA:CR44651, Wdr37, lncRNA:CR44149, LanB2, Tmx3, X11L, CG2258,
Sou, CG17778, Rcd4, CG13631, CG5757, Ptpmeg2, Ssl1, Kank, chn, Trmt61, Ent2, Ino80, CG7737, CG13392, CG6511, yin, nebu, Rack1, FBgn0264816, Stt3A, rdgC, pod1, Arl1, CG13501, Elp6,
Gs2, CG42353, deltaCOP, FBgn0026370, mir-282, Acbp1, CG10467, mrj, CG12316, CG12194, Uhg4, snoRNA:Or-CD11a, ph-p, tin, lncRNA:CR44810, bves, PTPMT1, CG3609, org-1, fl(2)d, Pgm1, Tsp42Eg, Hsc70-5, MYPT-75D, out,
CG8419, elav, CG42394, GstE13, sff, FBgn0265191, Gprk2, Tob, CG10694, CG2246, Piezo, Kdm3, PNPase, lncRNA:CR46036, CG3434, ITP, MESR3, mrt, Syx1A, CG15771, tst, brm, Mgstl, CG4829, lncRNA:CR43287,
CG32182, CG11357, snoRNA:Me28S-G3255a, Hex-A, CG9522, dup, corolla, Syx4, prage, Adgf-A2, CG4586, pico, bbg, Pal1, Reck, asRNA:CR44429, dnc, Sk2, lncRNA:CR45650, CG30411, sds22, Coq7, CG4496, CG5815, Atf3,
Tsp5D, lncRNA:CR45721, Dus2, Keap1, CG43658, Octbeta3R, Boot, CG3009, gish, PIG-Q, Hsp83, Mcm3, osp, CG10804, ZnT63C, CG34417, lncRNA:CR44222, RpL34b, CG32115, lncRNA:CR31044, CG10802, stumps, CG2004, PKD, Uba2,
MFS10, CG7330, CG43901, CG9338, CBP, RIC-3, mgl, CG14434, heca, Nup37, CG8176, Poxm, Mtap, CG8034, RpS27, APP-BP1, RhoGAP16F, CG32767, Rtel1, pbl, tank, CG45065, for, lncRNA:CR43399, CG7694,
Vinc, Nepl19, Lmpt, Cnep1r2, CG6550, U2af50, fray, Sptr, Kal1, brwl, InR, Myd88, Dpit47, CG9471, mir-4968, RpS10b, sei, Dic1, Gdap2
